EDN3 (Homo sapiens): relations recorded in curated interaction databases

EDN3 interacts with ABHD17B (BioGRID) [PMID 33961781]; ADAM15 (BioGRID) [PMID 33961781]; ADAMTS7 (BioGRID) [PMID 33961781]; AGRN (BioGRID) [PMID 33961781]; ANKRD46 (BioGRID) [PMID 33961781]; APLP2 (BioGRID) [PMID 33961781]; APP (BioGRID) [PMID 33961781]; ARSA (BioGRID) [PMID 33961781]; ARSK (BioGRID) [PMID 33961781]; ATRN (BioGRID) [PMID 33961781]; BMP1 (BioGRID) [PMID 33961781]; CELSR1 (BioGRID) [PMID 33961781]; CERCAM (BioGRID) [PMID 33961781]; CHRD (BioGRID) [PMID 33961781]; CHRNA5 (BioGRID) [PMID 33961781]; CILP2 (BioGRID) [PMID 33961781]; CLSTN3 (BioGRID) [PMID 33961781]; CMA1 (HPRD) [PMID 9257865]; CNTNAP1 (BioGRID) [PMID 33961781]; COL6A1 (BioGRID) [PMID 33961781]; COL6A2 (BioGRID) [PMID 33961781]; CRELD2 (BioGRID) [PMID 33961781]; CTBS (BioGRID) [PMID 33961781]; CTSE (HPRD) [PMID 2226872]; DDX11 (BioGRID) [PMID 33961781].
EDN3 interacts with DHFR (BioGRID) [PMID 33961781]; DSTYK (BioGRID) [PMID 33961781]; EDEM2 (BioGRID) [PMID 33961781]; EDNRA (HPRD) [PMID 11982704]; EDNRB (BioGRID/HPRD) [PMID 7509919, 8001160]; EXT2 (BioGRID) [PMID 33961781]; FBXO11 (BioGRID) [PMID 33961781]; FGFR3 (BioGRID) [PMID 33961781]; FGFR4 (BioGRID) [PMID 33961781]; FUT11 (BioGRID) [PMID 33961781]; GALNT18 (BioGRID) [PMID 33961781]; GAS6 (BioGRID) [PMID 33961781]; GDF11 (BioGRID) [PMID 33961781]; GUSB (BioGRID) [PMID 33961781]; HS6ST1 (BioGRID) [PMID 33961781]; HSPG2 (BioGRID) [PMID 33961781]; IL17RA (BioGRID) [PMID 33961781]; ITGA7 (BioGRID) [PMID 33961781]; JAG2 (BioGRID) [PMID 33961781]; KEL (HPRD) [PMID 10438732]; KREMEN2 (BioGRID) [PMID 33961781]; LAMA5 (BioGRID) [PMID 33961781]; LAMB2 (BioGRID) [PMID 33961781]; LAMB3 (BioGRID) [PMID 33961781]; LDLR (BioGRID) [PMID 33961781].
EDN3 interacts with LOXL2 (BioGRID) [PMID 33961781]; LRP5 (BioGRID) [PMID 33961781]; LRP6 (BioGRID) [PMID 33961781]; MAN2B2 (BioGRID) [PMID 33961781]; MANBA (BioGRID) [PMID 33961781]; MEGF8 (BioGRID) [PMID 33961781]; MELTF (BioGRID) [PMID 33961781]; METRN (BioGRID) [PMID 33961781]; MGRN1 (BioGRID) [PMID 33961781]; MIA3 (BioGRID) [PMID 33961781]; N4BP2L2 (BioGRID) [PMID 33961781]; NAAA (BioGRID) [PMID 33961781]; NAGA (BioGRID) [PMID 33961781]; NAGLU (BioGRID) [PMID 33961781]; NCAPD2 (BioGRID) [PMID 33961781]; NEK9 (BioGRID) [PMID 33961781]; NOTCH1 (BioGRID) [PMID 33961781]; NOTCH2 (BioGRID) [PMID 33961781]; OAF (BioGRID) [PMID 33961781]; OLFM2 (BioGRID) [PMID 33961781]; P3H3 (BioGRID) [PMID 33961781]; P3H4 (BioGRID) [PMID 33961781]; PCSK6 (BioGRID) [PMID 33961781]; PCSK9 (BioGRID) [PMID 33961781]; POGLUT2 (BioGRID) [PMID 33961781].
EDN3 interacts with POTEF (BioGRID) [PMID 33961781]; PRKCZ (BIND) [PMID 10383403]; PROS1 (BioGRID) [PMID 33961781]; PRSS8 (BioGRID) [PMID 33961781]; PTMA (BIND) [PMID 15861128]; RBM14 (BioGRID) [PMID 33961781]; RSPRY1 (BioGRID) [PMID 33961781]; SELENON (BioGRID) [PMID 33961781]; SEMA3B (BioGRID) [PMID 33961781]; SEMA4B (BioGRID) [PMID 33961781]; SLCO1A2 (BioGRID) [PMID 33961781]; SORL1 (BioGRID) [PMID 33961781]; SUMF1 (BioGRID) [PMID 33961781]; SUN2 (BioGRID) [PMID 33961781]; TCTN1 (BioGRID) [PMID 33961781]; TGFB1 (BioGRID) [PMID 33961781]; THSD4 (BioGRID) [PMID 33961781]; TNFRSF6B (BioGRID) [PMID 33961781]; TOR1B (BioGRID) [PMID 33961781]; TOR3A (BioGRID) [PMID 33961781]; TRIM11 (BioGRID) [PMID 33961781]; TRMT44 (BioGRID) [PMID 33961781]; TUBA1A (BioGRID) [PMID 33961781]; TUBA1C (BioGRID) [PMID 33961781]; TUBA4A (BioGRID) [PMID 33961781].
EDN3 interacts with TUBB (BioGRID) [PMID 33961781]; TUBB1 (BioGRID) [PMID 33961781]; TUBB3 (BioGRID) [PMID 33961781]; TUBB7P (BioGRID) [PMID 33961781]; UXS1 (BioGRID) [PMID 33961781]; VWDE (BioGRID) [PMID 33961781]; ZNF146 (BioGRID) [PMID 33961781]; ZNF195 (BioGRID) [PMID 33961781]; ZNG1A (BioGRID) [PMID 33961781]; ZNG1C (BioGRID) [PMID 33961781].